# PMC9336464-Table 4.docx-0-FOXA1 FOXA1

Organism: Homo sapiens
Source: Enrichr library Rummagene transcription factors
Set type: gene sets mined from supplementary tables of open-access papers
Resource: https://rummagene.com/

Genes (47):
ADGRA2, FOXL2, FOXO1, FOXP1, FRS2, FUBP1, FYN, GABRA6, GATA1, GATA2, GATA3, GATA4, GATA6, GEN1, GID4, GLI1, GNA11, GNA13, GNAQ, GNAS, GPS2, GREM1, GRIN2A, GRM3, GSK3B,
H1-2, H2BC5, H3-3A, H3-5, H3C13, H3C14, H3C15, H3C2, HGF, HNF1A, HNRNPK, HOXB13, HRAS, HSD3B1, HSD3B2, HSP90AA1, HSP90AA4P, ICOSLG, ID3, IDH1, IDH2, IFNGR1

Study: PMC9336464
